Gene set: HSF1
Species: Homo sapiens
Database: Harmonizome dataset JASPAR Predicted Human Transcription Factor Targets 2025
Description: heat shock transcription factor 1. The product of this gene is a heat-shock transcription factor. Transcription of heat-shock genes is rapidly induced after temperature stress. Hsp90, by itself and/or associated with multichaperone complexes, is a major repressor of this gene. [provided by RefSeq, Jul 2008] (NCBI Entrez Gene Database, 3297)
Link: https://ncbi.nlm.nih.gov/gene/3297
Set type: transcription factor
Association: target gene-transcription factor associations predicted using known transcription factor binding site motifs
Measurement: association by computational motif search

Genes (2500):
H3C7, H4C15, PRR20E, PLA2G5, DSPP, ZNF614, ZNF547, CHGA, RAB9B, CLEC12B, RAB33B, OTUD6B, METTL2B, SLFN14, CLIC2, PCDHGA12, DMRTB1, OR5T2, TFEC, LRRN4, KLHL6, METTL2A, SERPINI2, IRF2-DT, FTO,
MROH9, TMPRSS11D, GALNT3, KIR2DS4, PSG8, POLR1A, OR8H2, SLITRK6, GPR141, SPINK5, OR10G9, LSG1, RIMBP2, OR2T1, SCYL2, ZP3, DYNC1I2, FPGT-TNNI3K, CDH19, OR5AK2, UBE2E3, CEP128, TSEN15, OR11H7, IER5,
OR14C36, SYNGAP1, SNRPN, OR5H1, MFAP5, ZFYVE9, FABP2, CASP5, CT45A8, OR8G5, HOXC6, UTP14C, DMAC1, OR8H3, FDCSP, PCDHGA6, OR8J3, ITPRID1, GPR82, MMP3, OR5L2, ZC3HC1, COL10A1, HELB, OR4F17,
ATP1A4, TEX50, ZNF518B, CDH17, LNX1, METAP2, MCEE, FTL, KDM5D, OR4M2B, ATP1B4, KIR3DL1, OR2A42, CTNNA2, PGAP1, MAGOHB, DEFB107B, PPP1R3A, TPD52, PRR23D2, MRPL30, GIMAP4, OPN1MW3, PLAC8, COPS3,
CFH, MGST1, STRADB, ARHGEF9, DAB2, CFAP206, GRID2, MRLN, CLEC2A, TMPRSS11B, SREK1, KIR2DS2, PRAMEF19, POC1B-GALNT4, PMPCB, NANOS2, DNAJC12, ACE2, DNAJC5, TIPE2, TNFAIP8L2-SCNM1, PNLIP, PNISR, MRC1, KRTAP13-4,
SERPINA9, DAOA, USPL1, DPPA5, WNT8B, FSBP, KRT222, KEL, PHC1, LTBP4, GPATCH2, CAPN3, PLS3, UGT2A3, NHSL2, OR52M1, FCRLB, SGK3, RCBTB2, FEM1C, TMEM14A, AMBN, DEFB121, IFNGR2, NRXN1,
GABRA5, BUB1B-PAK6, OR4C11, HSPA1A, HSPA1L, SFI1, TMEM255B, NDUFS4, ATL1, NTS, CD86, IFNA2, POU1F1, RUSF1, RPL15, EIF3B, SNX8, ULK3, IFNB1, SPATA17, LIFR, MPZ, ERMP1, TPD52L3, OR51F2,
SELENOP, PCDHB5, TDO2, ARL5A, BACE2, SEPTIN7, ANGPT1, EXOC4, SMPX, BORCS5, MS4A18, WASH8P, LDLR, NLRP4, OR2L13, CENPQ, MMUT, IL33R, IL18R1, TBX15, MMP26, WASHC4, SLC39A8, PTHLH, CDC5L,
CRIPT, EPPIN-WFDC6, ALG13, GSTO1, FERMT2, KRTAP27-1, TRIM23, DNAJB7, LGALS3, PAGE4, GMNN, SPMIP4, EPYC, FSCB, SPRY1, TRIM6-TRIM34, HSFY2, IFNAR2, RNASE12, AGR3, FLII, DNAH11, TBR1, TTR, IL17F,
OR10A6, ARMCX5-GPRASP2, GPR174, H3-3A, CD5L, CTAGE8, LRTM3, OR14A2, ZNF454, A1CF, H3C13, CHURC1-FNTB, P2RY10, MAGEC3, LRRN3, RGSL1, DEFB104A, MSI2, FAM90A1, PSMA6, TARP, OR9A4, SRY, GFI1B, HLA-DQA2,
VEGFD, PAPPA, FAM13B, OR5AS1, GART, CHRNA1, OR4A15, TMEM176A, BRMS1L, COMMD3, CPAMD8, OR6C75, ALG10B, MPHOSPH10, PMP2, OPN4, LUZP2, CCDC7, TSC22D2, HBS1L, H2AC4, GPX8, TRIM43, GALNTL6, ADAMDEC1,
DMAP1, ARLN, SMAD5, SNX11, POLG2, GCA, OPRPN, FAM81B, KCNU1, USP17L10, FARSA, SH2D2A, DISC1, UBD, C8A, CLVS1, SAMD13, MMP10, SLC39A13-AS1, MYLK4, ZNF117, ERV3-1, GALNT14, OR6C3, TP63,
SERPINA7, PPIG, SUPT20HL2, IL23R, SPAG17, CSTA, FLRT2, IFNW1, CTXN3, IFNA13, SH2D1A, ST18, MSANTD3-TMEFF1, ZNF284, SEMA3A, PSMC1, DNAH17, DSE, COL17A1, SH3YL1, RASSF9, ANGPTL5, BCL7A, FAM149A, ATP6AP2,
HSPA6, LRRIQ3, FPGT, DTX4, LDHB, DDR2, OR8I2, RPS19BP1, FBXO47, MORF4L2, CSE1L, SCN10A, UGT2A2, GBP5, RAB3IP, INPP1, ZNF275, IFNA14, DEPDC4, FGF13, CLEC3A, CASR, ALDH8A1, DCBLD1, TBC1D19,
OR2C1, APOLD1, KLK9, ENDOG, UGT2B11, HSBP1, ZSCAN22, BAALC, EPHX2, TMPRSS11F, SCP2D1, GPX6, CASP1, NUP160, RASSF3, SLC26A7, OR2L3, DPEP2, TMC2, KRTAP8-1, CD99, CEACAM1, CCDC180, UGT2B15, TANK,
UBE2NL, MED10, TF, CHRNB1, IAH1, HLTF, PRRG3, DEF6, BCAS4, SPATA25, HSPB2, CXCL13, RAB37, DIS3L2, DNAJB8, TACC2, KCNJ8, DNAJB13, ENTPD1, LGALS9C, FLG, CBY2, FANCL, SAMD9L, ANKRD22,
TEX47, PLEKHO2, CD81, PSMA1, PDE3B, EEF1AKMT4-ECE2, RGS18, NT5C1B-RDH14, DUS4L, TMEM236, XNDC1N, ACTL8, LGALS16, HMCES, KLRB1, SLPI, AKAP17A, KLHL8, DCAF13, IFNK, POLR1H, FUT4, PIWIL4, SLC5A11, LCE2D,
IL12B, CBLN2, RAB40AL, SPPL2A, OR8B8, MAL2, VPS53, LECT2, GFRAL, URM1, CRNKL1, DEFB128, NKAPD1, KYNU, DPT, FCGR2C, FAH, BANK1, CTSO, KRT26, MANEA, CT45A7, PRH2, RPA4, CD109,
DOK2, MIURF, CD200R1, ZC3H11C, RNF180, CCDC54, OSR2, SIRT6, ANKRD24, CYP2C8, FMC1-LUC7L2, DYSF, SLC35A2, SEMA6D, KIF9, ANXA1, MAPRE2, CNGB1, CREB5, SNW1, POU6F2, ENGASE, FGB, G3BP1, IFNG,
OR2T33, CD40LG, SLC25A12, SPDYE8, IL31RA, CFHR4, PKHD1, ZDHHC1, GPBP1, UTP23, PPM1A, PKIA, TAAR9, OMG, HBD, OR9H1, FUNDC1, UBXN4, TSLIG1, RBBP4, ALDH1L2, PHETA2, SMIM11, ODF1, KRTAP15-1,
LIPK, CAPRIN1, DSG2, MEP1A, FAM170A, TNNT1, RALGPS2, MED23, ENPP3, PPM1B, PUM2, RB1CC1, POLR3B, DNAJC10, NRIP3, RNF7, GARS1, TM4SF20, CECR2, IFI44L, MTMR3, RGS5, ALG8, SLAMF8, IFNA6,
EIF4EBP2, AMY1C, OR5B12, KLRC3, EIF5B, CEBPZOS, ADH7, EVC2, PHYH, ST8SIA1, NDUFA9, AKAP3, DCAF11, CDH20, BASP1, TUT1, ZBTB4, POLR2A, S100G, DDI2, SEMG1, YLPM1, PANX1, PF4, CTSS,
CATSPER3, GZMB, TNFRSF17, CD84, CCN5, OOSP4A, OR2AK2, DDC, HIVEP2, NFKBIL1, SLC22A2, HLA-DQB2, FAM114A1, PCDHA3, ACOD1, ZDHHC22, FLRT3, SLC16A4, GAD1, CLEC1B, CTSH, DEFB4B, MTERF2, PM20D1, GK2,
DCUN1D5, TXLNA, IFNA5, ANXA4, PYROXD1, KLRC4, SPADH, CALHM4, ABCD2, SLC35A3, RBM44, SMARCA2, IL1RAPL1, OR1C1, DCLK2, CCDC85A, PLXNC1, VSIG2, CCNT1, OR4K15, CDY1B, CDY2B, NKAIN3, ARHGAP15, ZNF491,
NLGN4X, FERRY3, NPS, KRT24, CSNK1A1L, SRC, TMEM128, NKRF, SLC17A4, ACADM, RNASE3, ZNF418, SREK1IP1, XYLT2, AK7, AP3B1, ZNF383, ZNF585B, AFF1, PELI2, CRNN, MOGAT3, SLC23A1, PANK2, GSN,
GTF2E1, CCND1, METAP1, VSIG4, LIPJ, OR52I2, AKAP4, ZNF648, GRM3, STOML1, CCDC191, TMPRSS3, OR4N4, OR4N4C, ARSH, PEX26, ATRIP, SCCPDH, SON, PROX2, AGL, LGALS14, CEACAM8, INSIG1, NT5DC4,
CEACAM4, SYBU, ANO5, SPIC, EBLN2, SLC39A10, LRRC17, TOP2A, APOD, MOB4, ARHGEF33, GSG1, CEP41, OR6C65, PKD1L3, RBM34, FCER1A, NAA40, MYH13, STC1, PCDHGA3, PLEKHA1, TLL1, RHAG, GHRH,
NRSN1, RCC1, CAV1, SUCLG2, TMEM125, ARMS2, CFAP65, AZIN2, AK2, BACC1, MAGEB3, PTPRQ, DNAH5, STAT1, TRPM8, DLX6, GPD2, WDR41, UTS2, SLC25A37, FAM187A, AHR, MBD3L5, PCDHGA1, ZNF160,
DPPA3, SLC2A9, PRAMEF18, RNF43, CXCL8, MYBPC2, PCSK9, VEPH1, PTGR1, AMY2A, CPE, CEP44, OR10A4, MCM9, TPST2, SAMD9, NR2F2, KCNH5, CERS6, MMAA, MDN1, UBE2R2, DCSTAMP, AKR1C1, SLC40A1,
LAIR1, GATC, TRIAP1, MBNL2, PPP3R2, HPGDS, FBF1, FCGR1A, PIRT, OIT3, OR4E2, PCDHA11, OR8B3, CSN1S1, CLHC1, SLC25A36, FBXO28, OR51I2, FCF1, AREL1, NDUFB8, ETS1, TNFAIP6, RNF41, CTAGE1,
TEX101, MMP13, MTARC2, OR10H4, ERVK3-1, OR6K6, CYP19A1, POLR2C, KHDC4, FGFBP2, WDPCP, LSM5, AVL9, FAM221A, TREML1, CALCRL, ARPP21, RNASE7, RUNDC3B, TRIM49, GPR21, ZCCHC8, CSRP1, RPS26, SLC7A9,
NDUFAF5, OR6B1, DCX, MITD1, ERLN, KRTAP26-1, AMDHD2, SENP8, POLR1B, LRCOL1, CDH26, OR8B2, SACK1G, RHOH, CCRL2, MS4A10, DLC1, OR5H14, TRIM51, NR1H3, TMEM272, GREM1, OR2J1, VAMP7, PLN,
MMP7, LAMP2, GYPE, CAPZA3, PLCZ1, MAP4K2, IFIH1, KRTAP11-1, HNF1A, FCGBP, RXFP1, APELA, OR1B1, METTL25, SUB1, SPRR2A, SKAP2, OR6C4, SLCO1B1, GDF3, FAM186A, AKR1C4, TMEM37, FAM151B, GPR34,
GKN1, OR2K2, THBS4, UBA5, AKR1C3, RUBCNL, RGS22, ATXN3L, SUN3, PYCARD, HTN1, CMTM8, CFHR3, PCDHA1, SPATA18, FAM167A, CRYBA1, GSTM4, UBE4A, PRRC2C, TMOD1, BMPER, PRB2, ADAM17, SLFN12L,
TTPAL, TAS2R39, C1GALT1, GGN, PTGFR, SCHIP1, LMBRD1, ZNF221, ZBTB5, OAS1, PCDHB16, STAT2, ZBBX, DSG4, EFCAB10, KLRC4-KLRK1, SAXO5, TMEM141, PPP1R9B, SOAT1, PPFIA2, DDX11, TRPC5OS, OLR1, GRAMD1C,
OR52E1, DEFB123, SUPV3L1, MED7, OR7G3, OR2T5, LIPN, P2RY8, FAM240B, OR5A1, SF3A1, MBD4, MRRF, HNRNPCL4, FBXW12, CFI, H2BC4, NYAP2, TMEM95, FRY, SHISAL2B, C1QTNF1, MYL12B, CTSZ, ARL14EPL,
PPIAL4G, ELF3, GLI2, MALRD1, SASH1, STAT4, DNAJA1, APTX, PCDHGA2, COL4A5, SRGN, SPAG16, HSPH1, CPB2, CNTN1, PPIAL4E, PPIAL4D, ZSWIM2, RBM4B, PPIAL4H, OR11L1, LMAN2L, STK31, RGS6, MYO6,
SLC38A1, TTC27, IZUMO1R, NR4A1AS, TIMM21, STX19, ASB14, LGALS13, TEKTIP1, TXNDC9, ZNF839, SYNE4, PTH2R, ABCB5, IL23A, SCN3A, ZNF564, SLC35G2, ATP6V1G2, TOGARAM2, OCM, HTR3B, DEFB106B, IL21R, OR8K3,
ANGPTL7, RBL2, OR52B4, KLK13, MBD3L2B, FOXN4, PSD4, CXCL10, FGFBP3, VSTM2A, VPS52, RPS18, CALCA, LY6G5B, PPID, UBR1, COL7A1, TRIM49D2, FCHO2, DTD1, PEX13, OR2T27, AREG, LYZL2, TESPA1,
POLR3GL, ANKRD34A, SSB, ZNF395, ABT1, KIFC3, LAMB4, OR4P4, DACT1, RNF148, GDPD1, SLC5A1, KCNH8, NSG1, OR10AG1, PRSS58, CXCL11, TNIP3, OR10G4, MPP4, RRAD, SLC35A1, RERGL, ZNF563, PKD2L2,
TSPYL6, PPP1R1C, ZBTB20, RBM8A, CD63, GSTA2, REXO5, UMOD, CLEC6A, ITGA2, COL6A5, SSX1, DNAJB2, PRAMEF11, PRAMEF26, VWDE, CEACAM6, GSTA5, TGM7, NDUFA10, PBX4, SMC5, PSG3, FAM227A, CBY1,
CHD4, GSDMC, CTNNA3, SORBS3, KRT1, MAGEB17, NAP1L3, FAM133A, CDHR3, ATXN7L1, RPL34, CCDC71, MAGED4, TAFA3, OR9G9, BCL2A1, OR5K2, LRRC70, AKAP7, SIAE, RNF121, LTF, ERGIC3, TECTB, TSPAN11,
DMD, ZP4, GEMIN2, GEN1, MPND, KLK6, RTCA, ELMOD3, RETSAT, KRT2, ZNF536, SPRR4, HSPA9, WASL-DT, ZNF107, PAFAH2, KIF20B, SATL1, ZNF711, FBXO25, NBPF4, CCKAR, OPN3, LRIG3, MTHFD2,
PCDHA5, SPACA5B, IL36B, RGS2, VPS26A, FANCC, LIPH, PLG, SNX2, SSU72L6, UGT3A2, CFLAR, ITLN2, OR1M1, SLCO2B1, CRISP1, CEPT1, ZNF613, PAPPA2, OR10P1, ZNF646, ZNF668, RPS4X, MYBL2, TMEM140,
CLTC, COG5, OR1J4, KLB, DNAJB4, IL2RA, STX3, VGLL2, CLDN24, GLRA2, AP1S1, EPDR1, FOCAD, GNGT1, TMEM109, COL3A1, PALLD, PRAMEF6, MTARC1, BCAP29, SLC24A4, DUS4L-BCAP29, POLE3, CSRP3, OR5AL1,
NDUFA6, SARNP, TAAR2, PRAMEF10, ZNF696, SELE, PPP1R2, ATP6V0D2, SF3B4, DNASE1L3, DDX5, SCEL, HAAO, FCGR2B, WDR33, CHMP4C, H2BK1, COA6, IFNA17, BECN1, HSD17B7, GNPDA1, BPGM, PRR5, HTR5A,
GDF2, PDE12, CLCA2, CFAP141, SELPLG, DUSP29, LETM2, OR7G2, IL36RN, KATNB1, EFCAB3, TRMT11, OR51E1, FMNL1-AS1, OR3A1, DEFB136, IBSP, DYNC2LI1, PLA2G12B, HTR2B, SNRPB2, SNX16, ZNF326, HIGD1A, NAGLU,
ZNF419, GRXCR1, MELK, KRTAP9-1, AP3S2, TLR2, DEFA6, SPINK1, PYHIN1, PCDHGA10, ASCL3, CLDN20, GRIA1, KLF7, AHSG, ACTG1, HTR1E, TMEM8B, CCDC13, OVCH2, ABCG1, FAM107B, RPL39, ERMAP, RTL9,
ANP32D, ZNF382, SOD3, TFAP2B, TGM4, IZUMO1, ADAM32, ALKBH5, NPRL2, IL1A, PSG7, LIMS3, CCL2, ICE1, OR5H6, FOXR1, IGFL1, CACNA1E, NEU2, ZNF431, CBLIF, FGFRL1, AMY1A, LPIN1, IFNA21,
FNDC7, HEMK2, OR8D4, KRABD1, CAMKK1, GJC3, SLC12A5, SMCO2, GZMH, ABHD1, SKIC8, SP8, CNTNAP1, EDNRA, HSFX1, KBTBD12, SLAMF1, MYH4, VPS13B, NUP58, SPINT4, ALDH1A2, RPUSD2, KRTAP21-1, MYH11,
PNOC, BLID, KCNF1, SPATA9, TIPARP, ZNF260, CETN1, IFNA7, OR2I1, SMPDL3A, DEFB135, SPRY2, HHLA2, CT45A10, PDCD1LG2, MUC19, USP25, UGT1A9, CDH11, CMKLR1, DST, ATP2C1, BEND6, ANKLE1, DEFB107A,
MAGI3, ADA, B3GALT2, MECR, IMP4, LRRC8C-DT, PRAC2, OR56B1, HSPA5, XPNPEP3, ST13, DAZ2, DAZ4, IGFL4, MC2R, DUT, CNDP2, PARP1, MYOZ2, HOXC11, HLA-DRB3, SPINK4, INHA, ACBD7, UBXN11,
CD52, ELP2, SLC39A6, BOD1L2, ARHGEF38, OR9Q1, SLCO1C1, OR52E2, HNRNPA1L3, GALNT15, ZNF43, PKLR, FARP1, ZNF83, OTOP1, EDEM1, MFGE8, AGMO, SSU72L3, KCNE1, HEATR3, ZFHX4, IMPG2, SULT1B1, FBXO22,
LY6G5C, ERVV-2, ZCCHC3, ZNF451, SELENOM, ABCB4, TPX2, TMPRSS11E, NSUN6, ARL5B, SPICP3, RHOJ, GALNT11, EGFL7, SMIM21, CMPK1, SPANXA1, SPANXA2, SPANXD, AP1G2, ASTL, TRABD2A, SRPK2, DNAH6, FOSB,
AGBL3, IYD, ZNF8, MAGEB1, SPATA31H1, ITGB1, CDC73, TMF1, FBXO40, ANAPC15, P4HA1, GPR85, PATE1, PSG11, ZNF286A, HOMER2, ZKSCAN5, UQCC1, ATF6, CATSPERQ, BCS1L, REXO4, OTULIN-DT, ITIH6, MBD3L4,
RAD51, CRIPTO3, ADCY10, ZSWIM5, RAD51AP1, TEX12, RIOK1, MTRF1, KRTAP1-3, PRR9, TNRC18, OXA1L, TAS2R20, HSD3B1, TTLL3, PSG5, OR5T1, ADAM18, FYB1, SPATA21, TP53BP1, OR56A4, MLIP, ORC5, GCM1,
MAPKAPK5, EIF5AL1, IGSF11, TEX55, HSFX3, LYZL4, RPS7, ZNF784, SRSF10, TIAM2, KRTAP9-9, OR4K1, ZNF317, TAS2R46, DLAT, PMCH, TXNRD3, GARIN3, PCDHB14, HSPA1B, CABIN1, TMEM238L, MFAP2, NGF, ACTR3B,
FUT9, PRSS38, LANCL1, IFI27, KCNIP3, VIRMA, CLEC10A, GTF2H1, OR2M2, KCNG4, CHAF1B, HECA, PI3, STATH, TMEM225, PPP4R3C, MOV10, MEP1B, OR6Q1, OR5D16, TMCC2, GIMAP1-GIMAP5, SSU72L2, PRB4, SEC22A,
TSBP1, PRKCSH, MSMB, CYP4A22, MLLT10, SPAM1, NIT2, LRP5, ELOVL3, EGF, LCTL, PPP3CA, CLEC4E, ATP6V1G3, ASTE1, CAPNS2, EAPP, TMEM100, XIRP1, SMPD2, LAX1, CD163, TMEM170A, SLC8A1, ZNF490,
CSTF2T, TDRD6, H2BC1, H2AC1, ZIC3, LRRC28, ZNF407, MDFIC, KCTD20, PXT1, PIH1D2, CSMD3, PML, RERG, ZNF2, CARD18, DBI, ZFP36L1, EPCAM, BMP5, SERTM2, FAM43B, ESM1, GABRG3, MLKL,
URI1, SCFD1, SLC26A4, TEX264, LMNTD1, SLC35D2, SPACA7, MMP28, KLC3, OR4K2, AIG1, RPL41, CALHM6, LPL, GPX5, SLC25A18, LCE3A, SERPINH1, COLEC12, SCAND1, FCRL1, MRPS22, OR4D11, PIK3CG, MAML3,
POU2AF2, SLC37A1, DNAJC24, DCDC1, MSANTD1, NFIB, ASPM, CCDC106, ZFP57, ZPLD1, TTF2, GPR146, GPAM, ASIC4, CFHR2, USP11, LRMDA, IL7, PRB3, ACKR4, INPP4A, RNFT1, TSPAN3, VIT, CEP152,
MITF, IGSF6, TAX1BP1, TXNIP, EEF1B2, NDUFS1, PHLDB1, NRCAM, RNF138, MRGPRX2, ITGA2B, ZNF441, HEPACAM2, FUT8, SNAPIN, GPC6, TMEM184C, ZRANB2, SEMA3E, PCDHGA9, MDFIC2, ZNF34, PCDHB11, FIBIN, ZNF23,
UTP4, OSTC, MAPK7, KGD4, INAVA, HPDL, CTXN2, EEFSEC, OR1N2, INSL5, ZNF385D, SSPN, LIMK2, FSD1, LTBP1, CYSLTR1, STAMBPL1, NRG1, SECISBP2, POU2F2, OR4Q2, CHRM5, CSAG2, JARID2, TENM2,
KIFAP3, P2RY13, SLC25A15, ENDOU, POU3F4, SLC9A9, SPAAR, NTNG2, AZGP1, SLIT3, CHTF8, DERPC, AQP4, MAP7D3, TFEB, GCNT3, ZFHX3, DTX3L, RPUSD4, SIRAL1, H2AC11, PRR27, GNG5, RTN3, OR4M1,
CCDC28B, ZNF208, SWSAP1, DKK4, CNTNAP3, CTAGE9, CTAGE6, TNFRSF19, ANKMY2, OR7C1, NTMT2, MOCS2, TMEM25, TMEM79, ZNF223, H3-7, VWC2, SAMSN1, CNKSR2, HDLBP, DNM3, PABIR3, LRGUK, CDK5RAP3, STMN2,
YJU2, METTL21C, OR10Z1, AMY1B, WTAP, LUM, ELAPOR1, SIDT1, SMAP2, RCAN2, ERICH6B, THYN1, SPTLC3, PRKD1, COL28A1, RLBP1, MYT1, MFSD1, CPNE2, PMVK, SNCA, TMCO6, ACSL5, TIGIT, OR4K17,
SLC13A4, CXCL1, PAGE3, RBKS, SYS1, SKA2, CD80, ZNF541, CCL4L2, ZNF578, BTBD9, ADAD1, THOC3, OR2T2, SLC25A31, ZNF729, TARS2, CRLS1, ZNF79, GNRH1, DEUP1, CROT, ERVV-1, KIAA0586, SEMG2,
OXTR, CYLC2, TMEM81, CLCN5, ACD, UBXN1, KRTAP24-1, WDHD1, TYW5, P2RY12, PARD3, AKAP11, BANF2, NDUFA12, MSANTD4, ZNF81, RAB44, ZNF575, FRS2, CTTN, BCAS2, ACSBG1, SACM1L, SPNS1, SLC6A15,
SPSB2, LMOD3, ZEB1, CFAP70, GRAMD2B, MUC21, EXOC7, LYPD5, ZNF283, PPARD, PMEL, PLAC8L1, GTPBP1, OR6C2, SERINC2, ENKUR, GNA14, ABCA12, CEBPE, ERCC1, MANEAL, MTRF1L, WNT8A, HOXC13, ZBTB6,
NARS1, HTR3E, NPRL3, CFAP97D2, IL9, SLC35A5, ETS2, YTHDC2, TTC29, CCDC39, GPR6, SULT1C4, NCF2, ACSM2A, PI4KA, COBLL1, ATRAID, OR2V2, KCNJ18, SMIM20, EIF2S3, ACTR3C, GNAT3, PCTP, MED12,
PDHX, HTN3, FERD3L, DUT-AS1, CYP2J2, ZNF337, SRFBP1, IQCF3, GIMD1, OR10J5, CETN2, POLH, OR8A1, PAPOLA, GFY, PTH2, CDH12, ORMDL3, IQCB1, CCNDBP1, STARD8, CNTNAP4, LHX5, EVI2A, NLRP13,
FANCD2OS, MAP3K3, UNC13A, RPRD2, SPRR2F, ZC3H11B, MAP4K5, GPR84, SMAD1, MGAT5, ANAPC7, CCDC14, PARPBP, NUP37, DGKB, IDS, C8B, LOC105378220, TMEM179B, CDC20B, TERF1, ATP5PB, PPAN-P2RY11, ESF1, GZMA,
ZBTB10, OPRD1, MTMR2, IREB2, PP2D1, WDR11, TRIM22, IFNE, THSD1, VPS35L, RND3, NT5DC2, CWC25, AMPD1, SSU72L1, SSU72L4, MEPE, UNC13C, OR8U1, SCG5, OR2C3, SLC36A1, UCHL1, FGF23, AASDHPPT,
GCLC, TLR3, KRTAP1-5, TMEM167A, EFCAB9, VPS29, LORICRIN, POC5, SERPINA10, SERPINB13, NDUFB3, HYCC2, UTP14A, EXOC3L2, NPFFR2, TINF2, ENTHD1, TRIM51G, ACADL, LPAR6, RHOBTB2, FABP12, RBM46, ERCC4, UBL7,
DSG3, NTPCR, ZNF749, DGKQ, GPR52, CREB3L4, GLYATL1, OR5P3, DPYD, GET1, MATR3, TRDMT1, TMEM64, NECAB1, RBM5, MGAM, CLDN8, FAM47E-STBD1, ZXDB, PFDN1, DCK, GJE1, ARHGAP31, PDPK1, CCDC198,
ANKUB1, PALS2, ITGA1, PELO, SOCS4, KRT31, TIMMDC1, HOXC5, TERF2, LCE2B, OR2M5, OR2B6, PRPS1L1, ZNF772, CDK14, FAM236A, NAB1, MIPOL1, ZNF365, RNF212B, SDHB, PNLIPRP1, NUDT9, IER3IP1, TIFAB,
OR10H3, MMP14, FRS3, TOMM6, RAB6C, NENF, GINS2, PTPN22, USP17L30, USP17L28, USP17L22, USP17L23, USP17L20, USP17L5, USP17L29, USP17L26, USP17L27, USP17L24, USP17L25, USP17L15, USP17L13, UBASH3A, GPD1L, DRC2, STOML3,
LRP2, TULP4, CCDC125, CCDC184, GLMN, NANOGP8, CEP250, GDF5, SDHC, TMPRSS4, ASCL5, PAX3, AP4B1, KIF5A, BMERB1, RAP2C, NOP58, OR2A5, RLIG1, KBTBD8, CRISP3, BCL2L15, OLIG1, PSMD11, KMT2D,
ETNK1, B3GNT2, CD302, GCFC2, OR2T6, FGD2, STEAP1, CPNE1, PRRT1, SAMTOR, OR3A3, SLC7A4, CHAC1, DQX1, OGFR, TRIM64B, ZNF583, CYP20A1, PRDM13, FBXO8, KLRC1, OR2F2, ZNF142, USP17L21, USP17L19,
USP17L17, USP17L12, USP17L18, HSD17B10, HSD3B2, STX7, GTF2H2C, CRLF3, DYRK4, DDX23, MCF2, NDRG1, OR1A2, MS4A8, TRH, CMKLR2, SGIP1, EBNA1BP2, ABCA10, CCL16, ECHDC1, PHF3, PEX11B, SPANXN5, ANKRD30B,
SOSTDC1, DNAI1, DLK2, GSTA3, EDNRB, JADE2, KRT74, HLX, DHFR2, EPPIN, CCDC30, AMIGO2, SLC25A52, NOX3, TIRAP, PTRH2, SYT4, MYOF, OR4C12, OR7A10, FANCI, CCIN, UBA7, OR6K3, OR6C1,
DCT, MRPS18A, SRPX2, TNKS2, ICAM3, EDN2, FBXO9, GINM1, HADHB, ERICH2, CNGB3, L3MBTL3, TXNDC8, MIPEP, STEAP1B, TENT5B, NUP210L, UTS2R, FRMD6, CHIA, CD274, GTF3A, GSPT2, GGCX, IKBKE,
TRIM43B, FEZF1, SNRNP48, ZNF229, DDIAS, MSR1, CCDC175, POMZP3, SDC4, GRB14, NAA50, ATP6V1A, DYNLT5, OR51B6, ARHGEF10, PRCP, OTOS, IFTAP, TCEAL2, TGIF2LY, TGIF2LX, DHDDS, PCDHB2, MSANTD3, SNAI2,
LANCL2, PCDHB9, ABHD4, WASL, FUNDC2, OR14J1, UCN3, PCDHA4, RGS9BP, COL6A6, OR4N5, IL18RAP, KIF14, TMEM209, SLX9, GP6, FETUB, AGR2, OR5AC2, STX4, MTX3, ZFX, PLEKHM3, RUNX1, MYRFL,
CLDN10, TPI1, CLCN1, MRPS35, NDUFB6, KCTD5, NDUFC2, JCAD, ATP11B, ADIPOQ, FAM110A, UBXN2A, TMEM63B, ERN2, KLRF2, ZC3H8, TEX36, CORO1C, IGF1, SEH1L, SNRPD2, MAP3K7CL, SND1, PRRG4, ABRAXAS2,
TMED5, CCDC18, BRIP1, TCEA1, CACHD1, IARS2, FOXD4L4, CDHR4, SLC5A7, CDC42EP2, TINAGL1, ZNF600, NUP93, GAGE12B, CCDC85B, USP50, DTNA, LVRN, GMNC, ZNF483, ELSPBP1, EPGN, PIN4, MPZL1, CLIP1,
EXOC5, SLFNL1, HAPLN2, CFHR1, SELL, TSNAX, DCN, OR2T12, QTMAN, ADAM7, EGLN2, SYCP1, TAS2R50, CYP4A11, FRRS1, MIGA1, SLC5A12, PEDS1, APOBEC3B, GCSAM, FAM13A, TSGA13, AOC3, PA2G4, BAIAP2,
PATL2, B2M, NDUFAB1, LAMA2, NHSL3, DYM, HLA-DOA, CDH15, VPS8, PTCD2, MAP1LC3C, SINHCAF, TAF2, ZNF664, PON2, CWF19L2, PCED1B, FCGR2A, USP17L1, USP17L4, EVPLL, KIAA1586, TSSC4, RWDD1, SPATA31A1,
SPATA31A7, SPATA31A5, SPATA31A6, OTOL1, BPNT1, TBC1D3K, POLR3C, CCDC157, CCDC63, REG1A, CXCR6, ADH1B, SNX4, BPIFA2, SAP30, COL19A1, AP4E1, TIMM17A, BTK, RPL36A, TREX1, APAF1, IKBIP, PXYLP1, HEXB,
PTPRM, SLC5A6, ACLY, ZNF518A, FCAMR, ACKR1, DHRS7C, FYRD1, KRTAP21-2, PDCD4, OR5B2, KIF13B, TC2N, TCHH, SWT1, DPH7, ESD, ZBTB40, ULBP1, SPRED3, ODAD2, PRKCQ, IVD, TLCD4, SUFU,
XG, OMD, WFDC10B, TEX28, TKTL1, DMTF1, FAM185A, HSD17B13, POLE4, SCRN3, CIRSR, LRRC39, POU4F3, HNRNPM, HYAL4, SMLR1, MPHOSPH6, SH3D19, MRAP, MYL2, ZSCAN16, PLA2G2A, DAD1, STEAP3, RIOK2,
NEMF, LOXHD1, LY6S-AS1, TRIM60, ITIH2, TAC4, OR52N4, ATP6V1C1, MBOAT7, PRAM1, CALU, EFNA4, EFNA4-EFNA3, OR1D2, NKAP, ESRRB, PNKD, SCN1A, HGD, AMPD2, EDA2R, RPE, FZD7, HPX, S100A5,
DCAF8, KRTAP1-1, OR2T7, DBR1, RBM18, FGA, SCGB1C2, HSPE1-MOB4, HSPE1, CHORDC1, TSPYL4, HLA-G, HNRNPA2B1, OR13D1, TRA2B, ART3, CHMP4B, TAF13, TEX13D, KCNK1, EEPD1, PRAMEF4, PAPOLB, IFIT1B, NES,
LCE1B, RBM23, FBXO15, OR10AC1, KRTAP20-2, HEBP1, UBFD1, EARS2, CCDC154, THBS1, ODAD3, USP29, IPPK, CPEB1, ZMYND8, BAG4, LIMK1, SNX3, KCNC3, ZNF280A, PARP4, MNDA, HIC2, STIP1, OXGR1,
MCCC2, GABRG1, BUB3, ZNF175, SLC2A2, IL31, HSPA8, GRIK5, TAF7L, CLDN12, SAP18, WDR5, BTNL8, CLK3, MOB1B, NFU1, IL12RB2, FATE1, KCNMB3, KLHL28, FSD1L, ALPK2, B3GALT1, CCT8, TMEM252,
ZNF428, RNF103-CHMP3, WNK2, MRPL48, ASMT, OR10R2, SLC36A4, PCDHGA4, SYT12, CDC42SE2, CORO7-PAM16, DNAJA3, ACOT7, SPTBN5, FKBP8, PLEKHG1, RPL3L, CDH6, TMEM235, OSGEPL1, PFN2, FBXW10, ADAM29, GSTA1, PLXNA4,
MEI4, COL4A6, ATG13, ETF1, UBXN10, SP140, NCAPD2, RBM15, RUSC1, EIF2B3, TRIM68, OR2M3, SRD5A1, NSUN2, TMEM190, CT45A1, KHDRBS2, TASL, SUGCT, MPLKIP, DHCR7, CEP97, KANSL2, PCDHA6, OAS3,
OR13H1, RPL6, SDHA, CCDC127, CADM2, TBC1D8B, LRRC18, NTM, KLHL10, EIF1B, SYNC, MS4A1, RPS6KA6, PHF5A, OR5D13, RANBP3L, TNFRSF1B, OR4X2, AGBL5, LRIF1, MOGAT1, MTLN, ARL17B, ZDBF2, CDX1,
CNTF, PGLYRP4, OSBP2, BBIP1, SNX15, CFAP20DC, GOLM1, PCBD1, MORC4, ISLR2, RARB, S100P, ARHGEF3, BBS12, OR10V1, OR8J2, RASSF4, CYP3A5, STYXL1, LIMS1, GPR17, QTRT2, ASPRV1, PMF1-BGLAP, GIMAP5
